pentazocine
Homo sapiens, Probes & Drugs

Targets (5):
- OPRK1 (opioid receptor kappa 1): agonist; biochemical pActivity 8.12
- SIGMAR1 (sigma receptor chaperone 1): agonist, modulator; biochemical pActivity 8.12; drug target
- OPRM1 (opioid receptor mu 1): antagonist; biochemical pActivity 7.81
- TMEM97 (transmembrane protein 97): biochemical pActivity 5.83
- OPRD1 (opioid receptor delta 1): biochemical pActivity 7.21
